# inorganic anion transport

Organism: Rattus norvegicus
Source: Gene Ontology annotations
Aspect: biological process
Evidence codes: IDA direct assay; IEA electronic annotation; ISO sequence orthology; ISS sequence or structural similarity

The directed movement of inorganic anions into, out of or within a cell, or between cells, by means of some agent such as a transporter or pore. Inorganic anions are atoms or small molecules with a negative charge which do not contain carbon in covalent linkage.

Genes annotated directly (5):
- Best3 (bestrophin 3): acts upstream of or within, ISO
- Chgb (chromogranin B): involved in, ISO
- Slc25a14 (solute carrier family 25 member 14): involved in, ISO
- Slc25a30 (solute carrier family 25, member 30): involved in, ISS; ISO
- Slc26a4 (solute carrier family 26 member 4): involved in, IDA PMID:12107249

Genes annotated directly: involved in, IEA (4):
Slc26a11, Slc34a1, Slc34a2, Slc34a3

Further genes annotated to more specific terms (146):
- Abcc6 (ATP binding cassette subfamily C member 6)
- Abcg2 (ATP binding cassette subfamily G member 2)
- Abcg3l2 (ATP-binding cassette, subfamily G (WHITE), member 3-like 2)
- Abcg3l4 (ATP-binding cassette, subfamily G (WHITE), member 3-like 4)
- Ankh (ANKH inorganic pyrophosphate transport regulator)
- Ano1 (anoctamin 1)
- Ano10 (anoctamin 10)
- Ano2 (anoctamin 2)
- Ano4 (anoctamin 4)
- Ano5 (anoctamin 5)
- Ano6 (anoctamin 6)
- Ano7 (anoctamin 7)
- Ano8 (anoctamin 8)
- Ano9 (anoctamin 9)
- Aqp6 (aquaporin 6)
- Best1 (bestrophin 1)
- Best2 (bestrophin 2)
- Best4 (bestrophin 4)
- Bsnd (barttin CLCNK type accessory subunit beta)
- Casr (calcium-sensing receptor)
- Cftr (CF transmembrane conductance regulator)
- Clca1 (chloride channel accessory 1)
- Clca2 (chloride channel accessory 2)
- Clca4 (chloride channel accessory 4)
- Clca4l (chloride channel calcium activated 4-like)
- Clca5 (chloride channel accessory 5)
- Clcc1 (chloride channel CLIC-like 1)
- Clcn1 (chloride voltage-gated channel 1)
- Clcn2 (chloride voltage-gated channel 2)
- Clcn3 (Cl-/H+ antiporter 3)
- Clcn4 (Cl-/H+ antiporter 4)
- Clcn5 (Cl-/H+ antiporter 5)
- Clcn6 (Cl-/H+ antiporter 6)
- Clcn7 (Cl-/H+ antiporter 7)
- Clcnka (chloride voltage-gated channel Ka)
- Clcnkb (chloride voltage-gated channel Kb)
- Clic1 (CLIC family member 1)
- Clic2 (CLIC family member 2)
- Clic3 (CLIC family member 3)
- Clic4 (CLIC family member 4)
- Clic5 (CLIC family member 5)
- Clic6 (CLIC family member 6)
- Clns1a (chloride nucleotide-sensitive channel 1A)
- Enpp1 (ectonucleotide pyrophosphatase/phosphodiesterase 1)
- Gabra1 (gamma-aminobutyric acid type A receptor subunit alpha 1)
- Gabra2 (gamma-aminobutyric acid type A receptor subunit alpha 2)
- Gabra3 (gamma-aminobutyric acid type A receptor subunit alpha 3)
- Gabra4 (gamma-aminobutyric acid type A receptor subunit alpha 4)
- Gabra5 (gamma-aminobutyric acid type A receptor subunit alpha 5)
- Gabra6 (gamma-aminobutyric acid type A receptor subunit alpha6)
- Gabrb1 (gamma-aminobutyric acid type A receptor subunit beta1)
- Gabrb2 (gamma-aminobutyric acid type A receptor subunit beta 2)
- Gabrb3 (gamma-aminobutyric acid type A receptor subunit beta 3)
- Gabrd (gamma-aminobutyric acid type A receptor subunit delta)
- Gabre (gamma-aminobutyric acid type A receptor subunit epsilon)
- Gabrg1 (gamma-aminobutyric acid type A receptor subunit gamma 1)
- Gabrg2 (gamma-aminobutyric acid type A receptor subunit gamma 2)
- Gabrg3 (gamma-aminobutyric acid type A receptor subunit gamma 3)
- Gabrp (gamma-aminobutyric acid type A receptor subunit pi)
- Gabrq (gamma-aminobutyric acid type A receptor subunit theta)
- Gabrr1 (gamma-aminobutyric acid type A receptor subunit rho 1)
- Gabrr2 (gamma-aminobutyric acid type A receptor subunit rho 2)
- Gabrr3 (gamma-aminobutyric acid type A receptor subunit rho3)
- Gbp6 (guanylate binding protein family member 6)
- Glra1 (glycine receptor, alpha 1)
- Glra2 (glycine receptor, alpha 2)
- Glra3 (glycine receptor, alpha 3)
- Glra4 (glycine receptor alpha 4)
- Glrb (glycine receptor, beta)
- Ip6k2 (inositol hexakisphosphate kinase 2)
- Kcne2 (potassium voltage-gated channel subfamily E regulatory subunit 2)
- Kcnk1 (potassium two pore domain channel subfamily K member 1)
- Kcnk2 (potassium two pore domain channel subfamily K member 2)
- Kcnq1 (potassium voltage-gated channel subfamily Q member 1)
- Lrrc8a (leucine rich repeat containing 8 VRAC subunit A)
- Mfsd8 (major facilitator superfamily domain containing 8)
- Oca2 (OCA2 melanosomal transmembrane protein)
- Ostm1 (osteoclastogenesis associated transmembrane protein 1)
- P2rx5 (purinergic receptor P2X 5)
- P2ry4 (pyrimidinergic receptor P2Y4)
- P2ry6 (pyrimidinergic receptor P2Y6)
- Pacc1 (proton activated chloride channel 1)
- Pcyox1 (prenylcysteine oxidase 1)
- Racgap1 (Rac GTPase-activating protein 1)
- Slc11a1 (solute carrier family 11 member 1)
- Slc12a1 (solute carrier family 12 member 1)
- Slc12a2 (solute carrier family 12 member 2)
- Slc12a3 (solute carrier family 12 member 3)
- Slc12a4 (solute carrier family 12 member 4)
- Slc12a5 (solute carrier family 12 member 5)
- Slc12a6 (solute carrier family 12, member 6)
- Slc12a7 (solute carrier family 12 member 7)
- Slc12a8 (solute carrier family 12, member 8)
- Slc12a9 (solute carrier family 12, member 9)
- Slc13a1 (solute carrier family 13 member 1)
- Slc13a4 (solute carrier family 13 member 4)
- Slc17a1 (solute carrier family 17 member 1)
- Slc17a3 (solute carrier family 17 member 3)
- Slc17a4 (solute carrier family 17, member 4)
- Slc17a6 (solute carrier family 17 member 6)
- Slc17a7 (solute carrier family 17 member 7)
- Slc17a8 (solute carrier family 17 member 8)
- Slc1a1 (solute carrier family 1 member 1)
- Slc1a3 (solute carrier family 1 member 3)
- Slc1a4 (solute carrier family 1 member 4)
- Slc1a7 (solute carrier family 1 member 7)
- Slc20a1 (solute carrier family 20 member 1)
- Slc20a2 (solute carrier family 20 member 2)
- Slc25a10 (solute carrier family 25 member 10)
- Slc25a27 (solute carrier family 25, member 27)
- Slc25a3 (solute carrier family 25 member 3)
- Slc26a1 (solute carrier family 26 member 1)
- Slc26a10 (solute carrier family 26, member 10)
- Slc26a2 (solute carrier family 26 member 2)
- Slc26a3 (solute carrier family 26 member 3)
- Slc26a5 (solute carrier family 26 member 5)
- Slc26a6 (solute carrier family 26 member 6)
- Slc26a7 (solute carrier family 26 member 7)
- Slc26a8 (solute carrier family 26 member 8)
- Slc26a9 (solute carrier family 26 member 9)
- Slc37a1 (solute carrier family 37 member 1)
- Slc37a2 (solute carrier family 37 member 2)
- Slc37a4 (solute carrier family 37 member 4)
- Slc4a1 (solute carrier family 4 member 1 (Diego blood group))
- Slc4a11 (solute carrier family 4 member 11)
- Slc4a2 (solute carrier family 4 member 2)
- Slc4a3 (solute carrier family 4 member 3)
- Slc4a8 (solute carrier family 4 member 8)
- Slc4a9 (solute carrier family 4 member 9)
- Slc5a5 (solute carrier family 5 member 5)
- Slc5a6 (solute carrier family 5 member 6)
- Slc5a8 (solute carrier family 5 member 8)
- Slc61a1 (solute carrier family 61 member 1)
- Slc6a1 (solute carrier family 6 member 1)
- Slc6a14 (solute carrier family 6 member 14)
- Slc6a2 (solute carrier family 6 member 2)
- Tg (thyroglobulin)
- Tmc4 (transmembrane channel-like 4)
- Tspo (translocator protein)
- Ttyh1 (tweety family member 1)
- Ttyh2 (tweety family member 2)
- Ttyh3 (tweety family member 3)
- Ucp2 (uncoupling protein 2)
- Vdr (vitamin D receptor)
- Wnk4 (WNK lysine deficient protein kinase 4)
- Xpr1 (xenotropic and polytropic retrovirus receptor 1)

Identifier: GO:0015698
Parent terms: is a transport
Child terms with annotated genes: sulfite transmembrane transport (4); phosphate ion transport (20); chloride transport (120); molybdate ion transport (1); iodide transport (10); nitrite transport (1); thiosulfate transport (1); inorganic diphosphate transport (4); borate transport (1); inorganic anion import across plasma membrane (2); nitrate import (3); sulfate transmembrane transport (17); fluoride transmembrane transport (1)
